Organism: Homo sapiens
Source: TransmiR v3, ChIP-seq

Level 1: binding at a predicted promoter (9):
- hsa-mir-10396a
- hsa-mir-12136
- hsa-mir-3188
- hsa-mir-3648-2
- hsa-mir-3675
- hsa-mir-4521
- hsa-mir-4638
- hsa-mir-6779
- hsa-mir-760

Level 2: binding at a promoter supported by high-throughput data (2):
hsa-mir-4485, hsa-mir-6766

Transcription factor: DDX55 (DEAD-box helicase 55)
